Organism: Mus musculus
Source: miEAA, GO Annotations indirect mature

microRNAs (7):
- mmu-miR-1195
- mmu-miR-3082-5p
- mmu-miR-3089-5p
- mmu-miR-539-5p
- mmu-miR-665-3p
- mmu-miR-759
- mmu-miR-804

microRNA set: neurotrophin p75 receptor binding (GO:0005166)
